Brachymorphism-Onychodysplasia-Dysphalangism Syndrome
Homo sapiens, Rat Genome Database disease ontology annotations

Identifier: DOID:9005572
Synonyms: BOD Syndrome
Parent terms: is a syndrome; is a Malformed Nails; is a Congenital Limb Deformities
Evidence codes: IAGP association of genotype and phenotype

Genes annotated directly (1):
- CDK11B (cyclin dependent kinase 11B): IAGP from ClinVar PMID:25741868
